# L-arginine catabolic process

Organism: Saccharomyces cerevisiae S288C
Source: Gene Ontology annotations
Aspect: biological process
Evidence codes: IBA biological aspect of ancestor; IMP mutant phenotype; RCA reviewed computational analysis

The chemical reactions and pathways resulting in the breakdown of L-arginine.

Genes annotated directly (1):
- CAR2 (ornithine-oxo-acid transaminase): involved in, IMP PMID:3036506; IBA; RCA

Genes annotated directly: involved in, RCA (4):
CAR1, PRO3, PUT1, PUT2

Identifier: GO:0006527
Synonyms: arginine breakdown; arginine catabolism; arginine degradation
Parent terms: is a arginine metabolic process; is a amino acid catabolic process; is a proteinogenic amino acid catabolic process
